Organism: Homo sapiens
Source: Enrichr library DisGeNET
Set type: genes associated with a disease
Resource: https://www.disgenet.org

Genes (81):
- RARS1 (arginyl-tRNA synthetase 1)
- SLC9A1 (solute carrier family 9 member A1)
- VLDLR (very low density lipoprotein receptor)
- ATXN7 (ataxin 7)
- PLP1 (proteolipid protein 1)
- TBL2 (transducin beta like 2)
- GRM1 (glutamate metabotropic receptor 1)
- ERMARD (ER membrane associated RNA degradation)
- CTDP1 (CTD phosphatase 1)
- SQSTM1 (sequestosome 1)
- GTF2I (general transcription factor IIi)
- OPA1 (OPA1 mitochondrial dynamin like GTPase)
- WDR81 (WD repeat domain 81)
- CAV1 (caveolin 1)
- HIBCH (3-hydroxyisobutyryl-CoA hydrolase)
- RPL27A (ribosomal protein L27a)
- COQ8A (coenzyme Q8A)
- TTC19 (tetratricopeptide repeat domain 19)
- TBP (TATA-box binding protein)
- AP5Z1 (adaptor related protein complex 5 subunit zeta 1)
- KIF1A (kinesin family member 1A)
- POLR3A (RNA polymerase III subunit A)
- SETX (senataxin)
- ABCB7 (ATP binding cassette subfamily B member 7)
- BAZ1B (bromodomain adjacent to zinc finger domain 1B)
- PEX2 (peroxisomal biogenesis factor 2)
- FA2H (fatty acid 2-hydroxylase)
- SPART (spartin)
- TPP1 (tripeptidyl peptidase 1)
- LIMK1 (LIM domain kinase 1)
- GTF2IRD1 (GTF2I repeat domain containing 1)
- OPHN1 (oligophrenin 1)
- GRID2 (glutamate ionotropic receptor delta type subunit 2)
- RFC2 (replication factor C subunit 2)
- PLA2G6 (phospholipase A2 group VI)
- CAMTA1 (calmodulin binding transcription activator 1)
- TGM6 (transglutaminase 6)
- SYNE1 (spectrin repeat containing nuclear envelope protein 1)
- CWF19L1 (CWF19 like cell cycle control factor 1)
- MARS2 (methionyl-tRNA synthetase 2, mitochondrial)
- ATXN2 (ataxin 2)
- MAG (myelin associated glycoprotein)
- ATXN10 (ataxin 10)
- SNX14 (sorting nexin 14)
- GJC2 (gap junction protein gamma 2)
- AFG3L2 (AFG3 like matrix AAA peptidase subunit 2)
- PRICKLE1 (prickle planar cell polarity protein 1)
- PPP2R2B (protein phosphatase 2 regulatory subunit Bbeta)
- PRKCG (protein kinase C gamma)
- DARS2 (aspartyl-tRNA synthetase 2, mitochondrial)
- SAMD9L (sterile alpha motif domain containing 9 like)
- ABHD12 (abhydrolase domain containing 12, lysophospholipase)
- EBF3 (EBF transcription factor 3)
- KIF1C (kinesin family member 1C)
- CLIP2 (CAP-Gly domain containing linker protein 2)
- SPTBN2 (spectrin beta, non-erythrocytic 2)
- TTPA (alpha tocopherol transfer protein)
- UCHL1 (ubiquitin C-terminal hydrolase L1)
- PMPCA (peptidase, mitochondrial processing subunit alpha)
- PRNP (prion protein (Kanno blood group))
- SFXN4 (sideroflexin 4)
- ELN (elastin)
- YME1L1 (YME1 like 1 ATPase)
- ANO10 (anoctamin 10)
- TECPR2 (tectonin beta-propeller repeat containing 2)
- TCTN2 (tectonic family member 2)
- ATP1A3 (ATPase Na+/K+ transporting subunit alpha 3)
- SCN8A (sodium voltage-gated channel alpha subunit 8)
- FXN (frataxin)
- PIK3R5 (phosphoinositide-3-kinase regulatory subunit 5)
- NEU1 (neuraminidase 1)
- POLR3B (RNA polymerase III subunit B)
- ATXN1 (ataxin 1)
- ACOX2 (acyl-CoA oxidase 2)
- PNPLA8 (patatin like domain 8, phospholipase A2)
- PEX16 (peroxisomal biogenesis factor 16)
- SACS (sacsin molecular chaperone)
- PDYN (prodynorphin)
- XRCC4 (X-ray repair cross complementing 4)
- VWA3B (von Willebrand factor A domain containing 3B)
- FMR1 (fragile X messenger ribonucleoprotein 1)

Gene set: Cerebellar Dysmetria
